ATPase family AAA domain containing 2 (ATAD2)
Therapeutic Target Database, literature-reported target

Gene: ATAD2
Synonyms: PRO2000; L16; ATPase family AAA domain-containing protein 2; ANCCA; AAA nuclear coregulator cancer-associated protein
Class: Acid anhydride hydrolase
EC number: EC 3.6.1.3
Function: May play a role in the recruitment or occupancy of CREBBP at some ESR1 target gene promoters. May be required for histone hyperacetylation. Involved in the estrogen-induced cell proliferation and cell cycle progression of breast cancer cells. May be a transcriptional coactivator of the nuclear receptor ESR1 required to induce the expression of a subset of estradiol target genes, such as CCND1, MYC and E2F1.

Drugs by highest clinical status
Investigative: PMID26155854C60 (inhibitor); PMID26155854C57 (inhibitor)
